# muscle cell of abdominal 7 ventral acute muscle 2

Organism: Drosophila melanogaster
Source: Alliance of Genome Resources curated wild-type expression

Any muscle cell (FBbt:00005074) that is part of some abdominal 7 ventral acute muscle 2 (FBbt:00058719).

Genes expressed here (5):
- mtSSB (mitochondrial single stranded DNA-binding protein): (larval stage, immunohistochemistry) PMID:1460464
- ap (apterous): (embryonic stage, in situ reporter) PMID:1524829
- slou (slouch): (embryonic stage, immunohistochemistry) PMID:1980118
- Con (Connectin): (embryonic stage, protein expression) PMID:1505024; (embryonic stage, transcript expression) PMID:1505024
- htl (heartless): (embryonic stage 13, RNA in situ) PMID:8330538

Identifier: FBbt:00000915
Synonyms: A7 VA2 cell
Parent terms: is a abdominal 7 ventral acute muscle cell; is a muscle cell of ventral acute muscle 2; part of abdominal 7 ventral acute muscle 2
